GO term: CD4-positive, alpha-beta T cell differentiation
Species: Sus scrofa
Database: Gene Ontology annotations
Description: The process in which a relatively unspecialized T cell acquires specialized features of a mature CD4-positive, alpha-beta T cell.
Identifier: GO:0043367
Synonyms: CD4-positive, alpha beta T cell differentiation; CD4-positive, alpha-beta T lymphocyte differentiation; CD4-positive, alpha-beta T-cell differentiation; CD4-positive, alpha-beta T-lymphocyte differentiation
Parent terms: is a CD4-positive, alpha-beta T cell activation; is a alpha-beta T cell differentiation
Child terms with annotated genes: CD4-positive, CD25-positive, alpha-beta regulatory T cell differentiation (1); T-helper cell differentiation (26); CD4-positive, alpha-beta T cell lineage commitment (12)
Aspect: biological process
Evidence codes: IEA electronic annotation; ISS sequence or structural similarity

Genes annotated directly (1):
- RSAD2 (radical S-adenosyl methionine domain containing 2): involved in, IEA; ISS

Further genes annotated to more specific terms (28):
GPR183 IL10 TMEM98 MEN1 STAT3 IL12B ICOS KMT2A TBK1 PIK3R1 MTOR NFKBIZ SEMA4A ASCL2 TBX21 ENTPD7 IL21 GATA3 LY9 TOX PDP2 CTSV BATF IL6 IL6R
IRF4 SPN SLAMF6
